# MP_ABNORMAL_IGG2B_LEVEL

Organism: Mus musculus
Source: MSigDB 2026.2.Mm, Mammalian Phenotype Ontology

deviation from the normal levels of immunoglobulin class G2b level

Members (110):
Abcb1a, Adgrg3, Aicda, Ash1l, Atm, Avpr1a, B3gnt5, Bach2, Btla, Cabin1, Card11, Cd180, Cd19, Cd209a, Cd209b, Cd28, Cd40, Cd40lg, Cd79a, Cd83, Ch25h, Clec4a2, Cr2, Crtc1, Cyld,
Dlk1, Dll1, Ercc6l2, Fas, Fasl, Fcer1g, Fcer2a, Fcgr2b, Fpr2, Ftx, Gapt, Gcnt3, Gimap5, Hoxc4, Icos, Icosl, Ifng, Igha, Ighd, Ighg1, Ighm, Igll1, Ikzf3, Il13, Il13ra2,
Il17a, Il2, Il21r, Il2ra, Il6st, Itfg2, Itpkb, Klra8, Lgals2, Lig4, Ly86, Lyn, Map3k14, Map4k3, Mbl1, Mgat5b, Mir150, Myd88, Mysm1, Nedd4, Nfatc1, Nfkb2, Nfkbia, Npy1r, Nudcd3,
Pax5, Pdcd1, Pik3ap1, Pik3cd, Pkn1, Pld4, Pou2af1, Pvr, Rbm4, Rel, Rgs13, Rif1, Rnf8, Sh2d1a, Sh2d3c, Smc6, Spib, Sppl2a, Syk, Sytl1, Tank, Tarm1, Timd4, Tnfaip8l2, Tnfrsf13c,
Tnfrsf21, Tnfrsf9, Tnfsf15, Tnip1, Unc93b1, Vav2, Zap70, Zc3h12a, Zfp574, Zscan10

Exact source: MP:0020177
